negative regulation of fibroblast growth factor receptor signaling pathway
Sus scrofa, Gene Ontology annotations

Any process that stops, prevents, or reduces the frequency, rate or extent of fibroblast growth factor receptor signaling pathway activity.

Identifier: GO:0040037
Synonyms: down regulation of fibroblast growth factor receptor signaling pathway; down-regulation of fibroblast growth factor receptor signaling pathway; downregulation of fibroblast growth factor receptor signaling pathway; negative regulation of FGF receptor signaling pathway; negative regulation of FGF receptor signalling pathway; negative regulation of FGFR signaling pathway
Parent terms: is a negative regulation of signal transduction; is a regulation of fibroblast growth factor receptor signaling pathway; is a negative regulation of cellular response to growth factor stimulus
Regulates: negatively regulates fibroblast growth factor receptor signaling pathway
Aspect: biological process
Evidence codes: IBA biological aspect of ancestor; IEA electronic annotation

Genes annotated directly (6):
- APLN (apelin): involved in, IEA
- CREB3L1 (cAMP responsive element binding protein 3 like 1): involved in, IEA
- SHISA2 (shisa family member 2): involved in, IBA
- SPRY2 (sprouty RTK signaling antagonist 2): involved in, IBA
- SPRY3 (sprouty RTK signaling antagonist 3): involved in, IBA
- THBS1 (thrombospondin 1): involved in, IEA

Genes annotated directly: involved in, IBA; IEA (4):
- GPC1 (glypican 1)
- SULF1 (sulfatase 1)
- SPRY1 (sprouty RTK signaling antagonist 1)
- SULF2 (sulfatase 2)
